Organism: Homo sapiens
Source: ChEA3, ARCHS4 co-expression library
Content: the 300 genes whose expression follows the factor's most closely across public RNA-seq samples

Co-expressed genes (300):
PABPC1P13 ADAM20P3 CTSL3P TRIM64EP DUX4L27 OR8D1 SALL4P5 RPL31P9 TGM6 DCUN1D1 POLRMTP1 SNX32 UBE2D3 PKMP1 SP4 SAA3P KCNA3 OR9I2P ZNF280C P2RX2 EEF1A1P32 MAD2L1 L2HGDH RPS6P7 ZNF333
JAKMIP2 GALR3 MINK1 NAE1 RAN TRIM64FP SRSF11 SRP9 S100PBP H2AZ1 HSCB SNTG2 A4GNT NUP35 CD164 DNAJB2 LRP10 CIC PCNA ZNF311 TLE5 IPO8 NPM1 SKP2 LENG8
CENPU GMNN RPL7P30 NPM1P22 STAT6 EEF1E1 GNAI2 RPL12P39 LZTFL1 ZBTB7B ZSWIM8 PPP1R9B ILF2 NUCB1 CHCHD4 TPT1P11 CCT2 ZMIZ2 ZBTB4 TMX1 MAPK8IP3 WDTC1 ANAPC1 CHEK1 LDHB
ZEB1 MLLT6 PRDX3 PPP1R12C ABR MRPL3 PTGES3 ADD1 DTL ARAP1 ATXN7L3 RXRA SUMO2 RPL6P21 SLBP SBNO2 GRINA ZWINT CCT8 SUN2 MCM10 CSE1L EHBP1L1 CDC6 ESCO2
CHMP4B FBRS ARHGEF11 UGT2B27P KLF13 GOPC PRKACA ACAT2 AP4S1 PLXNB2 PACS1 DNAJC5 CENPH RBBP4P6 OIP5 SH3BP5L GINS2 CDC123 C1QBP HELLS CDC42BPB HAUS1 TLN1 ARHGEF2 PNPLA6
BCCIP MARK2 CDC7 CYCS GINS1 BCRP2 GRK2 GNB1 HMGB1 MVP RRM2 PAICS PPAT ARL6IP6 BRIX1 ERGIC1 HAT1 SNRPB MEF2D SPTAN1 TRIM8 PRPF40A CCT6A IQSEC1 PIP5K1C
RRP15 PITPNM1 VDAC2 FBXO5 PSMA3 CDC25A MYO9B NFE2L1 ITPK1 RAD51AP1 EIF3M PSMA2 RFC4 TIMM9 CTPS1 ATN1 MIS18A NUDCD2 GLRX3 EXO1 RAPGEF1 CACYBP SIRPA TCP1 RAB5B
ARF3 CCT4 AUNIP MSH2 CNBP RBBP7 SSBP1 PLEKHM2 FAM168A DAB2IP LAMP1 CLSTN1 TOM1L2 RFC3 TFE3 TFAM VRK1 CAPNS1 UNG PCLAF CIBAR1 TOMM5 POP7 HDAC2 RNF2
ZER1 DYNC1LI1 ISY1-RAB43 MYH9 CNIH1 IGF2R OGFR TGOLN2 UBE2T ANXA11 VBP1 DDIAS CBX7 SKA1 TMEM259 TIMM17A PSMA4 DLGAP5 SBF1 ZWILCH APP TMEM63B CHD3 DNM2 DEPDC1
CCT5 ZRANB3 TMPO CLNS1A SLC24A1 CKS1B DTYMK CAMTA2 NBEAL2 SGO1 PRR12 INPPL1 PSMD14 CCNA2 CCNB1 GNB2 ZC3H7B SGSM2 FEN1 MPRIP WBP2 BIRC5 CCNC LASP1 PDCD5
TNRC18 PBX2 RERE ZFP42 BCL2L2 SRRM2 GLO1 PARPBP MIX23 ABHD17A DPPA3 MMADHC NCOR2 GINS3 SKA3 RARA DNA2 FOSL2 CENPK DGKZ PSMG1 SEPTIN9 BCL9L ANAPC2 OSTC
HSPD1 EFHD2 SDF4 ZNF844 BRDT MYO18A SNRNP70 ARHGAP35 MRPL15 MAPKAPK2 PPIL1 HMGB1P30 SEC16A SSB FANCI RANBP1 SYNGAP1 HNRNPA1L3 PSPH CALCOCO1 XRCC6 TOMM20L SLC38A10 MCM3 KDM2A

Transcription factor: PCGF6 (polycomb group ring finger 6)
